adenohypophysis hyperplasia
Mus musculus, Mouse Genome Informatics, Mammalian Phenotype annotations of single-gene genotypes

increase in the number of normal cells in normal arrangement in the adenohypophysis, typically resulting in increased size

Identifier: MP:0013348
Synonyms: adenophysis hyperplasia; anterior pituitary gland hyperplasia; anterior pituitary lobe hyperplasia; hyperplastic adenohypophysis; hyperplastic adenophysis; hyperplastic anterior pituitary gland
Parent terms: is a enlarged adenohypophysis

Genes whose perturbation gives this phenotype (3):
- Drd2 (dopamine receptor D2): Drd2<tm1Ebo>/Drd2<tm1Ebo> PMID:9247268; Drd2<tm1Low>/Drd2<tm1Low> PMID:9247267
- Fshr (follicle stimulating hormone receptor): Fshr<tm1Saco>/Fshr<tm1Saco> PMID:9811848
- Lats1 (large tumor suppressor): Lats1<tm1Tx>/Lats1<tm1Tx> PMID:9988269
